# Macular Degeneration

Organism: Homo sapiens
Source: Harmonizome dataset dbGAP Gene-Trait Associations
Set type: trait
Association: gene-trait associations curated from genetic association studies
Measurement: genetic association by data aggregation from genome-wide association and other genetic association studies

A retinal degeneration characterized by gradual deterioration of light-sensing cells in the tissues at the back of the eye; symptoms include vision loss. (Human Disease Ontology, DOID_4448)

Genes (118):
ARMS2, CFH, CFHR4, HTRA1, CFB, C3, KCNT2, PLEKHA1, C2, SKIC2, NELFE, CFHR5, SYN3, F13B, ASPM, ZBTB41, TNFRSF10A, CRB1, BTBD16, WHR1, DXO, TNXB, REST, EGFL8, AGPAT1,
RNF5, PLA2G12A, NOTCH4, GPR152, MAP2, APOF, STAT2, ADD3, RREB1, SCN4A, EHMT2, LY6G6F, PTGES3, CFHR2, CNKSR2, COL8A1, FBXO15, SNTG1, ANKRD45, BTBD2, SNHG32, YY1AP1, SCGB1D1, DAZAP1, ADCYAP1R1,
EPB41L4A, CAP2, EHMT1, CTRB1, CTRB2, CAPN7, OBSCN, MSN, SET, METTL16, RIMS3, FRAT2, NFIB, DOK5, PRKAG3, TOMM34, GJA8, ARL15, MYO16, RNF112, MTA1, PLEKHB1, INHBC, SLC9C2, SCGB2A2,
APBB1IP, SLC24A5, VAV2, DARS2, MAP3K19, CHCT1, KLHL20, AIP, NAPEPLD, ROBO1, SAPCD1, NAA30, ADAMTS17, MSH5, TRMT13, LIPC, ANTXR1, ABCA4, SLC35A3, RNF125, AIF1, KLF12, YOD1, LY6G5C, AGL,
KIF21B, PADI1, SNAPC5, MAP2K1, MROH3P, FAM177B, B3GLCT, GART, RMDN2, CSMD1, SLC14A2, NCAM2, DCC, ATP6V0A4, PAK5, TIMM21, PFKFB2, DIS3L
